Organism: Homo sapiens
Source: singleCellBase
Tissue: Blood

Markers, PMID 30833276 (3):
HOXA10, HOXA9, MYB

Cell type: Tumor cells, Blood
Subtypes: Malignant cells
Papers: Identification of enhancer of mRNA decapping 4 as a novel fusion partner of MLL in acute myeloid leukemia
